# ZNF77 (zinc finger protein 77)

Organism: Homo sapiens
Source: ChEA3 tissue library, liver
Content: genes co-expressed with the factor in samples of this tissue

Co-expressed genes (300):
ELAVL1, WDCP, DCUN1D5, ACTR8, ZSCAN20, MRPL3, MAGEF1, SLC7A6OS, DBR1, HNRNPA1P16, PRMT5, RCN2, RAE1, OTUB2, CCT4, LRR1, C14orf119, SNRNP40, EIF3I, GTF2F2, EMC8, PNO1, TLCD3A, SAAL1, ZNF14,
METTL9, NIF3L1, METTL16, ILF2, LYPLA2P2, RP11-611L7.2, COMMD2, RP11-168A11.4, RNPS1, OXCT2P1, CPSF3, ZNF607, TIGAR, RUVBL1, IST1, GLMN, KARS1, BRF2, FUNDC1, SEC13, ZNF324B, ATP6V1H, ZNF79, SLC30A6, DDX20,
ACTL6A, ZBTB9, PSMB5, MFAP1, CDK7, PDHX, RFT1, SF3A3, ZBED8, CFAP144, ATP1B3, NT5DC2, SAE1, PSMA6, MRPS27, RPN1, RP11-501C14.7, NCBP2, CTD-2514C3.1, RAD54B, EIF4A1, SCFD1, ANKMY2, NGDN, KDM4D,
KBTBD6, GTF3C2, PRMT1, ERLEC1, SEC23B, IMMT, EIF2B4, LMAN2L, TCP1, PANX3, CTD-2224J9.4, CNBP, SPOCK3, HNRNPC, KDM1A, TRAPPC3, ZNF555, H2AZ1, EIF3L, CYB5B, MAP3K7, AACS, HACD1, HSPE1-MOB4, BAX,
CTC-448F2.6, WDR77, ALDH18A1, SNX6, BFAR, CNR1, YTHDF2, BZW2, CHST10, AKIRIN1, RP11-83M16.3, SRP54, TRMT10C, EXT2, CLEC4GP1, DNAJB8, NOB1, CCDC43, ZNF416, DDOST, ENOPH1, HNRNPLL, SUCLA2, RPL7P9, RTRAF,
PPP2R3C, CLIC1, SPMIP5, RHNO1, UTP18, ABCC8, STT3A, CSTF2, RPS13, UTP15, DDX24, LRP4, MSANTD4, DCTN5, CCT6A, ZSCAN12, MTFR2, KPNA2, MRGBP, CENPS, GTF2E1, WRAP53, AC072052.7, GEMIN2, YARS1,
ZNF57, BTF3, SPRR2D, MAP2K4, ATG3, PYCR1, LRRC74A, PTPDC1, CSTF1, CBX3P2, STRAP, RPL39P36, TRPC1, CCT2, HSPE1P2, HDAC1, RFXAP, NUFIP1, DUSP11, XRCC6, B3GAT3P1, SNX7, PET117, S100A1, DNTTIP1,
NUDT15, RPN2, AKAP3, RP11-545A16.3, HSF2, PGBD1, TSR1, GEMIN4, RPL29P33, CENPS-CORT, PRKRA, TOE1, RUNDC1, BTG3, LYSMD4, LCMT1, TTC27, CNOT11, ACTRT3, HSP90AB1, GTF2H2C_2, DYNLT2, ANKRD13C, MARS2, ZNF639,
RP11-124G5.2, DTD2, SLC25A41, ZNF202, PTCHD4, NANS, TXNRD3, KTI12, RP11-289I10.2, HMGN1, SERF1B, SSB, FSBP, RAN, RP11-768G7.1, LRRTM1, NXN, TAF9, CCT7, MRPS23, RP11-187C18.3, CIAPIN1, UBA2, ZNF222, UBA5,
CENPQ, RP11-416L21.1, POLR3F, RAVER2, ZNF473, ZNF627, NPM3, GS1-388B5.3, RP11-889L3.1, ATIC, TMEM181, GABRA4, RP11-863K10.4, SLC1A5, RTCA, KAZALD1, NOMO1, TBL2, TPT1P2, RASL11B, EAPP, COX11P1, TRMT5, TIMM22, PTGES3P3,
CENPH, TAF11, BLMH, RDH14, CYP51A1P1, TOMM34, UAP1L1, IGF2BP1, C10orf88, BMS1P11, POC5, MPHOSPH6, SETP14, COL11A2, IQCB1, H1-8, PFN4, MTA3, PSMC1, FAM219B, RP1-136J15.5, EED, NAA35, RP11-91K8.2, RPL10AP5,
MC4R, BTBD10, PPIL1, MRPL50, ZNF669, AHSA1, UBE2I, CLP1, ZUP1, LSM2, GLRB, RP11-84C10.1, DENR, ASTN1, EIF3D, MISO1, ARL6IP6, CDRT15P2, RP11-259F16.3, HDAC2, PRPSAP2, NIPA2, GINS2, ZNF853, POM121L4P
